Pericytes, Intestine
Mus musculus, singleCellBase

Papers: Interleukin 1 beta and Matrix Metallopeptidase 3 Contribute to Development of EGFR-dependent Serrated Polyps in Mouse Cecum
Tissue: Intestine

Markers, PMID 31470007 (2):
- Pdgfrb (platelet derived growth factor receptor, beta polypeptide)
- Rgs5 (regulator of G-protein signaling 5)
